PMC2674225 F2
Homo sapiens, Enrichr library PFOCR Pathways 2023

Study: PMC2674225
Set type: genes read from a pathway figure of a published paper
Resource: https://pfocr.wikipathways.org/

Genes (9):
- EGF (epidermal growth factor)
- IFNG (interferon gamma)
- JAK1 (Janus kinase 1)
- SMAD2 (SMAD family member 2)
- SMAD3 (SMAD family member 3)
- SMAD4 (SMAD family member 4)
- SMAD7 (SMAD family member 7)
- STAT1 (signal transducer and activator of transcription 1)
- TGFBR1 (transforming growth factor beta receptor 1)
